Organism: Rattus norvegicus
Source: Rat Genome Database disease ontology annotations
Evidence codes: IEP expression pattern; ISO sequence orthology

Genes annotated directly (4):
- Ccl5 (C-C motif chemokine ligand 5): IEP PMID:19232006
- Ccr2 (C-C motif chemokine receptor 2): ISO PMID:17417600
- Ccr5 (C-C motif chemokine receptor 5): ISO PMID:17417600
- Cfh (complement factor H): susceptibility, ISO PMID:23497844

Further genes annotated to more specific terms (6):
- RT1-CE13 (RT1 class I, locus CE13)
- Il10 (interleukin 10)
- Il2 (interleukin 2)
- Col2a1 (collagen type II alpha 1 chain)
- Il6 (interleukin 6)
- Ifng (interferon gamma)

Disease: posterior uveitis
Inflammation of the choroid as well as the retina and vitreous body. Some form of visual disturbance is usually present. The most important characteristics of posterior uveitis are vitreous opacities, choroiditis, and chorioretinitis.
Identifier: DOID:12574
Parent terms: is a panuveitis
Child terms with annotated genes: choroiditis (7); White Dot Syndromes (3)
